Ywhag
Mus musculus, miEAA, miRTarBase mature

microRNAs (16):
- mmu-miR-449b
- mmu-miR-30e-5p
- mmu-miR-34b-5p
- mmu-miR-674-5p
- mmu-miR-340-5p
- mmu-miR-449a-5p
- mmu-miR-3473d
- mmu-miR-181a-5p
- mmu-miR-34c-5p
- mmu-miR-449c-5p
- mmu-miR-425-5p
- mmu-miR-149-5p
- mmu-miR-34a-5p
- mmu-miR-883b-5p
- mmu-miR-15a-5p
- mmu-miR-324-3p
